# Cleidocranial dysplasia

Organism: Homo sapiens
Source: Enrichr library Rare Diseases GeneRIF Gene Lists
Set type: genes associated with a disease
Resource: https://www.ncbi.nlm.nih.gov/gene/about-generif

Genes (20):
MIR185, VAC14, DCLK1, FIG4, CBFB, ALPL, TNFRSF11B, MIR146A, TRPS1, TNFSF11, APC, EP300, RUNX3, FGFR2, BGLAP, RUNX2, FGFR1, MSX2, DLX2, TCF7
